Organism: Homo sapiens
Source: Enrichr library Enrichr Users Contributed Lists 2020
Set type: gene lists contributed by users
Resource: https://maayanlab.cloud/Enrichr

Genes (84):
B3GAT3, ADAP1, MYH7B, LAPTM5, KRT83, TTI2, TRIL, KIAA1671, RTL8A, FAM20C, COL22A1, MET, FSCN3, AHNAK, THSD1, FCGBP, WDR12, METTL8, TUT1, ZNF189, IQCN, LZTS3, ARMC6, U2AF1L4, GAL3ST2,
OR8G1, TNFSF18, CHD9, KIAA1191, PTPRF, PIK3R2, AMOTL2, NLRP6, PASK, NUP160, PAH, GTF2H3, ZFHX3, RNF169, PTGR1, RTL8B, DYSF, AIP, RELN, ZAN, IQCH, DCHS1, ACER2, LMO7, CEP85,
CFAP44, SLC35F5, PLEKHH2, RANBP1, TEP1, ANXA7, RTL8C, OR10Z1, PACRG, GALR2, KCNH6, NXF1, AAR2, CHSY1, SLAIN1, SLMAP, RYR1, GRHPR, NRXN1, P3H1, OSBP2, DTX1, UNC5A, DIO3, RTTN,
USF3, PDLIM5, YBX1, ROBO3, ABCA4, BRD4, PLA2G4E, PDE11A, PLPP2

Set: unique mutations
